Organism: Homo sapiens
Source: Human Reference Atlas ASCT+B tables
Organ: prostate female
References: DOI: 10.1002/path.5751

Gene markers (3):
G0S2, KRT5, S100A2

Cell type: Basal epithelia, prostate female
Located in: epithelium of female urethra
